# negative regulation of neuron apoptotic process (GO:0043524)

Organism: Mus musculus
Source: miEAA, GO Annotations indirect mature

microRNAs (306):
mmu-let-7b-5p, mmu-let-7d-5p, mmu-let-7e-5p, mmu-miR-101a-3p, mmu-miR-101b-3p, mmu-miR-106a-5p, mmu-miR-106b-5p, mmu-miR-107-3p, mmu-miR-10a-5p, mmu-miR-10b-5p, mmu-miR-1187, mmu-miR-1188-5p, mmu-miR-1192, mmu-miR-1194, mmu-miR-1195, mmu-miR-1199-5p, mmu-miR-122-5p, mmu-miR-1224-5p, mmu-miR-124-3p, mmu-miR-124-5p, mmu-miR-1258-5p, mmu-miR-125a-3p, mmu-miR-125b-5p, mmu-miR-1264-3p, mmu-miR-126a-3p,
mmu-miR-126a-5p, mmu-miR-127-3p, mmu-miR-128-3p, mmu-miR-129-1-3p, mmu-miR-129-2-3p, mmu-miR-129-5p, mmu-miR-130a-3p, mmu-miR-132-3p, mmu-miR-133a-3p, mmu-miR-135a-5p, mmu-miR-135b-5p, mmu-miR-136-5p, mmu-miR-138-5p, mmu-miR-139-5p, mmu-miR-142a-3p, mmu-miR-143-3p, mmu-miR-144-3p, mmu-miR-145a-5p, mmu-miR-146a-5p, mmu-miR-146b-5p, mmu-miR-149-5p, mmu-miR-150-5p, mmu-miR-151-3p, mmu-miR-151-5p, mmu-miR-155-5p,
mmu-miR-15a-5p, mmu-miR-16-5p, mmu-miR-17-3p, mmu-miR-17-5p, mmu-miR-181a-5p, mmu-miR-182-5p, mmu-miR-185-5p, mmu-miR-1896, mmu-miR-1897-5p, mmu-miR-1904, mmu-miR-1906, mmu-miR-1928, mmu-miR-1930-5p, mmu-miR-1934-5p, mmu-miR-1936, mmu-miR-194-5p, mmu-miR-1942, mmu-miR-1950, mmu-miR-1958, mmu-miR-195a-5p, mmu-miR-1960, mmu-miR-1967, mmu-miR-1968-5p, mmu-miR-1971, mmu-miR-1981-5p,
mmu-miR-1983, mmu-miR-199a-5p, mmu-miR-1a-3p, mmu-miR-1b-5p, mmu-miR-200a-3p, mmu-miR-200b-3p, mmu-miR-200c-3p, mmu-miR-203-5p, mmu-miR-204-5p, mmu-miR-206-3p, mmu-miR-208a-3p, mmu-miR-208b-3p, mmu-miR-20a-5p, mmu-miR-20b-5p, mmu-miR-210-3p, mmu-miR-212-3p, mmu-miR-212-5p, mmu-miR-217-5p, mmu-miR-2183, mmu-miR-21a-3p, mmu-miR-21a-5p, mmu-miR-22-3p, mmu-miR-221-3p, mmu-miR-222-3p, mmu-miR-223-3p,
mmu-miR-224-5p, mmu-miR-23a-3p, mmu-miR-24-3p, mmu-miR-25-3p, mmu-miR-26a-5p, mmu-miR-27a-3p, mmu-miR-27b-3p, mmu-miR-290a-5p, mmu-miR-292a-5p, mmu-miR-296-3p, mmu-miR-296-5p, mmu-miR-297a-5p, mmu-miR-297b-3p, mmu-miR-297b-5p, mmu-miR-297c-5p, mmu-miR-298-5p, mmu-miR-29b-3p, mmu-miR-301b-3p, mmu-miR-302a-3p, mmu-miR-3059-5p, mmu-miR-3064-5p, mmu-miR-3065-5p, mmu-miR-3069-3p, mmu-miR-3071-5p, mmu-miR-3073a-5p,
mmu-miR-3074-2-3p, mmu-miR-3082-3p, mmu-miR-3082-5p, mmu-miR-3084-3p, mmu-miR-3085-3p, mmu-miR-3089-5p, mmu-miR-3093-3p, mmu-miR-3093-5p, mmu-miR-3095-3p, mmu-miR-3098-3p, mmu-miR-30a-5p, mmu-miR-30b-5p, mmu-miR-30c-5p, mmu-miR-30d-5p, mmu-miR-30e-5p, mmu-miR-31-5p, mmu-miR-3101-5p, mmu-miR-3102-5p, mmu-miR-3103-3p, mmu-miR-3104-3p, mmu-miR-3105-3p, mmu-miR-3106-5p, mmu-miR-3110-5p, mmu-miR-32-5p, mmu-miR-320-3p,
mmu-miR-324-3p, mmu-miR-324-5p, mmu-miR-325-3p, mmu-miR-326-3p, mmu-miR-327, mmu-miR-328-3p, mmu-miR-329-3p, mmu-miR-33-5p, mmu-miR-335-3p, mmu-miR-339-5p, mmu-miR-340-5p, mmu-miR-342-3p, mmu-miR-343, mmu-miR-344b-3p, mmu-miR-344d-3p, mmu-miR-344e-3p, mmu-miR-345-3p, mmu-miR-3470a, mmu-miR-3473a, mmu-miR-3473c, mmu-miR-34a-5p, mmu-miR-34b-5p, mmu-miR-34c-5p, mmu-miR-362-3p, mmu-miR-362-5p,
mmu-miR-363-3p, mmu-miR-363-5p, mmu-miR-367-3p, mmu-miR-375-3p, mmu-miR-376c-3p, mmu-miR-377-3p, mmu-miR-381-3p, mmu-miR-384-3p, mmu-miR-384-5p, mmu-miR-3961, mmu-miR-3971, mmu-miR-410-3p, mmu-miR-412-3p, mmu-miR-421-5p, mmu-miR-425-5p, mmu-miR-429-3p, mmu-miR-433-3p, mmu-miR-434-3p, mmu-miR-449a-5p, mmu-miR-449b, mmu-miR-449c-5p, mmu-miR-451a, mmu-miR-452-5p, mmu-miR-463-3p, mmu-miR-465a-5p,
mmu-miR-465b-5p, mmu-miR-465c-5p, mmu-miR-466a-3p, mmu-miR-466a-5p, mmu-miR-466b-3p, mmu-miR-466b-5p, mmu-miR-466c-3p, mmu-miR-466c-5p, mmu-miR-466d-3p, mmu-miR-466d-5p, mmu-miR-466e-3p, mmu-miR-466e-5p, mmu-miR-466f-3p, mmu-miR-466h-5p, mmu-miR-466i-3p, mmu-miR-466i-5p, mmu-miR-466j, mmu-miR-466k, mmu-miR-466l-3p, mmu-miR-466l-5p, mmu-miR-466m-3p, mmu-miR-466m-5p, mmu-miR-466n-5p, mmu-miR-466o-3p, mmu-miR-466o-5p,
mmu-miR-466p-3p, mmu-miR-466p-5p, mmu-miR-466q, mmu-miR-467a-5p, mmu-miR-467f, mmu-miR-467g, mmu-miR-468-3p, mmu-miR-470-5p, mmu-miR-494-3p, mmu-miR-495-3p, mmu-miR-497a-5p, mmu-miR-499-5p, mmu-miR-500-3p, mmu-miR-501-3p, mmu-miR-503-5p, mmu-miR-5046, mmu-miR-5101, mmu-miR-5107-5p, mmu-miR-511-3p, mmu-miR-5110, mmu-miR-5116, mmu-miR-5119, mmu-miR-5125, mmu-miR-5127, mmu-miR-5135,
mmu-miR-539-3p, mmu-miR-539-5p, mmu-miR-540-3p, mmu-miR-541-5p, mmu-miR-543-3p, mmu-miR-546, mmu-miR-5626-3p, mmu-miR-582-3p, mmu-miR-665-3p, mmu-miR-667-3p, mmu-miR-668-3p, mmu-miR-669a-3-3p, mmu-miR-669a-3p, mmu-miR-669c-3p, mmu-miR-669c-5p, mmu-miR-669f-3p, mmu-miR-669m-5p, mmu-miR-669n, mmu-miR-669o-3p, mmu-miR-672-3p, mmu-miR-679-5p, mmu-miR-680, mmu-miR-686, mmu-miR-690, mmu-miR-6908-3p,
mmu-miR-692, mmu-miR-694, mmu-miR-696, mmu-miR-697, mmu-miR-6998-3p, mmu-miR-7018-5p, mmu-miR-7025-5p, mmu-miR-703, mmu-miR-706, mmu-miR-709, mmu-miR-713, mmu-miR-717, mmu-miR-7220-5p, mmu-miR-741-3p, mmu-miR-758-3p, mmu-miR-759, mmu-miR-760-3p, mmu-miR-764-5p, mmu-miR-7a-1-3p, mmu-miR-7a-2-3p, mmu-miR-7a-5p, mmu-miR-7b-5p, mmu-miR-804, mmu-miR-875-5p, mmu-miR-881-3p,
mmu-miR-882, mmu-miR-9-5p, mmu-miR-92a-3p, mmu-miR-92b-3p, mmu-miR-93-5p, mmu-miR-96-5p
